# PABPN1

Organism: Homo sapiens
Source: miEAA, miRTarBase mature

microRNAs (117):
hsa-let-7i-3p, hsa-miR-101-5p, hsa-miR-1237-3p, hsa-miR-1238-3p, hsa-miR-1248, hsa-miR-1253, hsa-miR-1293, hsa-miR-140-3p, hsa-miR-144-3p, hsa-miR-151a-5p, hsa-miR-151b, hsa-miR-1914-3p, hsa-miR-1915-3p, hsa-miR-214-3p, hsa-miR-2355-5p, hsa-miR-3064-5p, hsa-miR-3115, hsa-miR-3124-3p, hsa-miR-3127-3p, hsa-miR-3150b-3p, hsa-miR-3179, hsa-miR-3199, hsa-miR-3202, hsa-miR-342-5p, hsa-miR-3529-5p,
hsa-miR-3619-5p, hsa-miR-363-5p, hsa-miR-3652, hsa-miR-3661, hsa-miR-3672, hsa-miR-3679-3p, hsa-miR-3684, hsa-miR-3692-3p, hsa-miR-379-5p, hsa-miR-4261, hsa-miR-4271, hsa-miR-4291, hsa-miR-4320, hsa-miR-4430, hsa-miR-4434, hsa-miR-4451, hsa-miR-4483, hsa-miR-4484, hsa-miR-4505, hsa-miR-4516, hsa-miR-4520-3p, hsa-miR-4535, hsa-miR-4536-5p, hsa-miR-4638-3p, hsa-miR-4650-3p,
hsa-miR-4651, hsa-miR-4652-5p, hsa-miR-4664-5p, hsa-miR-4713-5p, hsa-miR-4716-3p, hsa-miR-4722-5p, hsa-miR-4725-3p, hsa-miR-4747-5p, hsa-miR-4779, hsa-miR-4784, hsa-miR-488-3p, hsa-miR-494-3p, hsa-miR-5089-5p, hsa-miR-5193, hsa-miR-5194, hsa-miR-5196-5p, hsa-miR-5197-3p, hsa-miR-5571-5p, hsa-miR-5681a, hsa-miR-5703, hsa-miR-5787, hsa-miR-608, hsa-miR-615-3p, hsa-miR-625-5p, hsa-miR-629-3p,
hsa-miR-631, hsa-miR-646, hsa-miR-6504-5p, hsa-miR-670-3p, hsa-miR-6721-5p, hsa-miR-6730-5p, hsa-miR-6737-5p, hsa-miR-6738-5p, hsa-miR-6742-5p, hsa-miR-6745, hsa-miR-6747-5p, hsa-miR-6748-5p, hsa-miR-6756-3p, hsa-miR-6756-5p, hsa-miR-6757-3p, hsa-miR-6764-5p, hsa-miR-6766-5p, hsa-miR-6769a-5p, hsa-miR-6769b-5p, hsa-miR-6780a-3p, hsa-miR-6780b-5p, hsa-miR-6782-5p, hsa-miR-6783-5p, hsa-miR-6794-5p, hsa-miR-6798-5p,
hsa-miR-6812-5p, hsa-miR-6819-5p, hsa-miR-6842-3p, hsa-miR-6863, hsa-miR-6864-3p, hsa-miR-6867-3p, hsa-miR-6868-3p, hsa-miR-6871-5p, hsa-miR-6881-3p, hsa-miR-7111-3p, hsa-miR-761, hsa-miR-8052, hsa-miR-877-3p, hsa-miR-922, hsa-miR-92a-2-5p, hsa-miR-92a-3p, hsa-miR-92b-3p
